# PMC5840810-12859 2018 2104 MOESM4 ESM.xlsx-DAMO - DAMO PFM-TF MSX2

Organism: Homo sapiens
Source: Enrichr library Rummagene transcription factors
Set type: gene sets mined from supplementary tables of open-access papers
Resource: https://rummagene.com/

Genes (67):
NRF1, E2F4, TFAP2A, E2F1, TFAP2C, HSF1, NFKB1, MEF2C, FOSL2, RFX5, ETS1, REST, SP2, RXRA, GATA3, BHLHE40, NFYB, NFYA, FOS, ZNF263, SPI1, ESRRA, FOXA1, TCF7L2, SRF,
ELF1, SP1, CREB1, STAT1, GATA2, ARID3A, PAX5, ZBTB33, NR3C1, NFIC, MEF2A, USF1, HNF4G, MAFK, MAX, GABPA, FOSL1, CEBPB, JUNB, STAT3, GATA1, ZEB1, ELK1, FOXA2, ELK4,
TCF12, HNF4A, FOXP2, ZNF143, POU2F2, EBF1, CTCF, IRF1, JUND, THAP1, TBP, MAFF, TCF3, EGR1, YY1, USF2, E2F6

Study: PMC5840810
